Organism: Homo sapiens
Source: Harmonizome dataset GAD Gene-Disease Associations
Set type: disease
Association: gene-disease associations curated from genetic association studies
Measurement: genetic association by data aggregation from genome-wide association and other genetic association studies

Genes (21):
- MT-ATP6 (mitochondrially encoded ATP synthase 6)
- MT-ATP8 (mitochondrially encoded ATP synthase 8)
- MT-CO1 (mitochondrially encoded cytochrome c oxidase I)
- MT-CO2 (mitochondrially encoded cytochrome c oxidase II)
- MT-CO3 (mitochondrially encoded cytochrome c oxidase III)
- MT-CYB (mitochondrially encoded cytochrome b)
- MT-ND1 (mitochondrially encoded NADH dehydrogenase 1)
- MT-ND2 (mitochondrially encoded NADH dehydrogenase 2)
- MT-ND3 (mitochondrially encoded NADH dehydrogenase 3)
- MT-ND4 (mitochondrially encoded NADH dehydrogenase 4)
- MT-ND4L (mitochondrially encoded NADH 4L dehydrogenase)
- MT-ND5 (mitochondrially encoded NADH dehydrogenase 5)
- MT-ND6 (mitochondrially encoded NADH dehydrogenase 6)
- MT-TC (mitochondrially encoded tRNA cysteine)
- MT-TD (mitochondrially encoded tRNA aspartic acid)
- MT-TL2 (mitochondrially encoded tRNA leucine 2 (CUN))
- MT-TR (mitochondrially encoded tRNA arginine)
- MT-TS1 (mitochondrially encoded tRNA serine 1 (UCN))
- MT-TT (mitochondrially encoded tRNA threonine)
- NR4A2 (nuclear receptor subfamily 4 group A member 2)
- RNR2 (RNA, ribosomal 45S cluster 2)

Gene list: respiratory activity following radiotherapy
disease cluster belonging to disease group other (Genetic Association Database)
